DNA replication
Escherichia coli K-12, Gene Ontology annotations

The cellular metabolic process in which a cell duplicates one or more molecules of DNA. DNA replication begins when specific sequences, known as origins of replication, are recognized and bound by the origin recognition complex, and ends when the original DNA molecule has been completely duplicated and the copies topologically separated. The unit of replication usually corresponds to the genome of the cell, an organelle, or a virus. The template for replication can either be an existing DNA molecule or RNA.

Identifier: GO:0006260
Parent terms: is a DNA metabolic process
Child terms with annotated genes: DNA-templated DNA replication (43); DNA damage tolerance (8); DNA replication, removal of RNA primer (1); DNA synthesis involved in DNA replication (6)
Aspect: biological process
Evidence codes: IBA biological aspect of ancestor; IDA direct assay; IEA electronic annotation; IMP mutant phenotype; NAS non-traceable author statement; TAS traceable author statement

Genes annotated directly (21):
- dnaA (chromosomal replication initiator protein DnaA): acts upstream of or within, IMP PMID:12068813 | involved in, IDA PMID:27241927
- dnaB (replicative DNA helicase): acts upstream of or within, IMP PMID:374337 | involved in, NAS PMID:15749022; NAS PMID:29202195; IDA PMID:3007474; IEA
- dnaC (DNA replication protein DnaC): involved in, NAS PMID:15749022; NAS PMID:29202195
- dnaG (DNA primase): involved in, NAS PMID:15749022; NAS PMID:29202195; IEA
- dnaJ (chaperone protein DnaJ): acts upstream of or within, IMP PMID:2144273
- dnaT (primosomal protein DnaT): involved in, NAS PMID:29202195; IEA
- DnaX-gamma: acts upstream of or within, IMP PMID:391641
- holA (DNA polymerase III subunit delta): involved in, NAS PMID:17210170; IEA
- holB (DNA polymerase III subunit delta'): involved in, NAS PMID:17210170; IEA
- holC (DNA polymerase III subunit chi): involved in, NAS PMID:17210170; IEA
- holD (DNA polymerase III subunit psi): involved in, NAS PMID:17210170; IEA
- mutT (8-oxo-dGTP diphosphatase): involved in, IMP PMID:1309939
- polA (DNA polymerase I): acts upstream of or within, IDA PMID:4552924 | involved in, IEA
- priA (primosomal protein N'): acts upstream of or within, IMP PMID:11929519 | involved in, NAS PMID:29202195; IEA
- priB (primosomal replication protein N): involved in, NAS PMID:29202195; IEA
- priC (primosomal replication protein N''): involved in, NAS PMID:15749022; NAS PMID:29202195
- prlC (oligopeptidase A): acts upstream of or within, TAS PMID:1336454
- rep (ATP-dependent DNA helicase Rep): involved in, NAS PMID:15749022; IEA
- sbcC (ATP-dependent structure-specific DNA nuclease - SbcC subunit): acts upstream of or within, IDA PMID:9402028
- sbcD (ATP-dependent structure-specific DNA nuclease - SbcD subunit): acts upstream of or within, IDA PMID:9402028
- ssb (ssDNA-binding protein): involved in, IEA; IBA

Genes annotated directly: involved in, IEA (17):
lexA, recF, rarA, dnaQ, dnaE, nrdD, mukE, hda, mukB, holE, ligB, dnaN, uvrD, ligA, mukF, diaA, recQ

Complexes and other annotated entities (9):
- DNA polymerase III clamp loader complex: involved in, NAS PMID:17210170
- dnaA oligomeric complex: involved in, IDA PMID:27241927
- dnaB helicase complex: involved in, IDA PMID:3007474
- Replication restart pre-primosome complex priC-rep variant: involved in, NAS PMID:15749022
- Replication restart pre-primosome complex, priAB variant: involved in, NAS PMID:29202195
- Replication restart pre-primosome complex, priAC variant: involved in, NAS PMID:29202195
- Replication restart primosome complex, priAB variant: involved in, NAS PMID:29202195
- Replication restart primosome complex, priAC variant: involved in, NAS PMID:29202195
- Replication restart primosome complex, priC-rep variant: involved in, NAS PMID:15749022

Further genes annotated to more specific terms (27):
- recG (ATP-dependent DNA helicase RecG)
- recA (DNA recombination/repair protein RecA)
- umuC (DNA polymerase V catalytic protein)
- rnhA (ribonuclease HI)
- polB (DNA polymerase II)
- umuD (DNA polymerase V protein UmuD)
- radD (DNA repair helicase RadD)
- rnhB (RNase HII)
- ygdG (flap endonuclease)
- apaG (DUF525 domain-containing protein ApaG)
- uup (ATP-binding protein Uup)
- ruvC (crossover junction endodeoxyribonuclease RuvC)
- mutL (DNA mismatch repair protein MutL)
- rnt (ribonuclease T)
- ydaV (putative ATP-binding protein YdaV)
- DnaX-tau
- gyrA (DNA gyrase subunit A)
- dam (DNA adenine methyltransferase)
- hupB (DNA-binding protein HU-beta)
- dinB (DNA polymerase IV)
- hupA (DNA-binding protein HU-alpha)
- tus (DNA replication terminus site-binding protein)
- gyrB (DNA gyrase subunit B)
- exoX (exonuclease X)
- recD (exodeoxyribonuclease V subunit RecD)
- topB (DNA topoisomerase III)
- sbcB (exodeoxyribonuclease I)
